# large hands

Organism: Homo sapiens
Source: Harmonizome dataset HPO Gene-Disease Associations
Set type: phenotype
Association: gene-phenotype associations by mapping disease genes to disease phenotypes
Measurement: association by data aggregation

Genes (22):
- SHANK3 (SH3 and multiple ankyrin repeat domains 3)
- PHF8 (PHD finger protein 8)
- AGPAT2 (1-acylglycerol-3-phosphate O-acyltransferase 2)
- RNU4ATAC (RNA, U4atac small nuclear)
- BSCL2 (BSCL2 lipid droplet biogenesis associated, seipin)
- KDM5C (lysine demethylase 5C)
- ABCC9 (ATP binding cassette subfamily C member 9)
- PHGDH (phosphoglycerate dehydrogenase)
- RPS6KA3 (ribosomal protein S6 kinase A3)
- PSAT1 (phosphoserine aminotransferase 1)
- CAV1 (caveolin 1)
- INSR (insulin receptor)
- PRKAR1A (protein kinase cAMP-dependent type I regulatory subunit alpha)
- SDHC (succinate dehydrogenase complex subunit C)
- SDHB (succinate dehydrogenase complex iron sulfur subunit B)
- ASNS (asparagine synthetase (glutamine-hydrolyzing))
- EZH2 (enhancer of zeste 2 polycomb repressive complex 2 subunit)
- PIGL (phosphatidylinositol glycan anchor biosynthesis class L)
- PDGFRA (platelet derived growth factor receptor alpha)
- NSD1 (nuclear receptor binding SET domain protein 1)
- KIT (KIT proto-oncogene, receptor tyrosine kinase)
- FOS (Fos proto-oncogene, AP-1 transcription factor subunit)

Link: http://compbio.charite.de/hpoweb/showterm?id=HP:0001176
